Organism: Homo sapiens
Source: Harmonizome dataset Pathway Commons Protein-Protein Interactions
Set type: interacting protein
Association: protein-protein associations from low-throughput or high-throughput protein-protein interaction data
Measurement: association by data aggregation

Genes (59):
AATF, ABRAXAS1, ATM, ATR, BARD1, BRCA1, BRCA2, BRIP1, CDK2, CLU, CTBP1, CTBP2, E2F1, EEF1A1, EXO1, FXR2, H2AX, HID1, IGFBP7, IKBKG, IKZF1, IKZF3, LDB1, LIMS1, LMO2,
LMO4, LRRK2, MAP2K4, MAX, MDM2, MRE11, MYC, NBN, NRF1, NTAQ1, PALB2, PCNA, PIN1, PRKDC, PRRG4, PSIP1, RAD50, RAD51, RAF1, RB1, RBL1, RBL2, RGS17, RPA1, SIAH1,
SIAH2, SPEN, SPO11, TAF1, TGIF2, TMEM54, UBC, UIMC1, ZNF350

Set: RBBP8
retinoblastoma binding protein 8. The protein encoded by this gene is a ubiquitously expressed nuclear protein. It is found among several proteins that bind directly to retinoblastoma protein, which regulates cell proliferation. This protein complexes with transcriptional co-repressor CTBP. It is also associated with BRCA1 and is thought to modulate the functions of BRCA1 in transcriptional regulation, DNA repair, and/or cell cycle checkpoint control. It is suggested that this gene may itself be a tumor suppressor acting in the same pathway as BRCA1. Three transcript variants encoding two different isoforms have been found for this gene. More transcript variants exist, but their full-length natures have not been determined. [provided by RefSeq, Jul 2008] (NCBI Entrez Gene Database, 5932)
Link: http://www.ncbi.nlm.nih.gov/gene/5932
